# Elevated expression in kidney (tissue (protein))

Organism: Homo sapiens
Source: Human Protein Atlas

Genes (465):
- PLEKHA7: (tissue enhanced, 12057105.7 Intensity)
- APOA5: (group enriched, 2611530.3 Intensity)
- TTC19: (tissue enhanced, 5942637.4 Intensity)
- GNS: (tissue enhanced, 80927126.8 Intensity)
- SDHAF4: (group enriched, 27650259.3 Intensity)
- PDSS1: (group enriched, 2655.4 Intensity)
- ADRM1: (tissue enhanced, 20003636.5 Intensity)
- DHRS4: (group enriched, 45807126.5 Intensity)
- ZFHX4: (tissue enriched, 59426.7 Intensity)
- NPHS2: (tissue enriched, 16110.0 Intensity)
- BKGD: (tissue enriched, 878981665.8 Intensity)
- CALB1: (tissue enriched, 697110090.9 Intensity)
- NPC2: (tissue enhanced, 228914193.9 Intensity)
- CASR: (tissue enriched, 45291.7 Intensity)
- STX3: (tissue enhanced, 9120783.2 Intensity)
- BHMT2: (group enriched, 33177937.5 Intensity)
- HIBADH: (tissue enhanced, 265192091.6 Intensity)
- MYO7B (myosin VIIB): (group enriched, 617528.9 Intensity)
- SIAE: (tissue enhanced, 75310320.2 Intensity)
- MUC20: (tissue enriched, 180340.5 Intensity)
- PDZK1IP1: (tissue enriched, 149157482.6 Intensity)
- COL4A3: (group enriched, 1891231.1 Intensity)
- PGPEP1: (tissue enriched, 7657272.2 Intensity)
- UQCC1: (tissue enriched, 22221793.9 Intensity)
- ZNRF2: (tissue enhanced, 2594661.5 Intensity)
- AK2: (group enriched, 459859430.4 Intensity)
- MSRA: (tissue enriched, 171953571.7 Intensity)
- GALNS: (tissue enhanced, 33916281.8 Intensity)
- UMOD: (tissue enriched, 216136911.6 Intensity)
- SLC17A3 (solute carrier family 17 member 3): (tissue enriched, 3386241.5 Intensity)
- TADA3 (transcriptional adaptor 3): (group enriched, 1704307.6 Intensity)
- PTBP2 (polypyrimidine tract binding protein 2): (tissue enhanced, 3251980.3 Intensity)
- TCEAL2: (group enriched, 882160.8 Intensity)
- NFYA: (group enriched, 1080306.5 Intensity)
- TFDP2: (tissue enriched, 5107.8 Intensity)
- CRYBB3: (tissue enriched, 310361.1 Intensity)
- CELSR1 (cadherin EGF LAG seven-pass G-type receptor 1): (group enriched, 1403377.6 Intensity)
- CLYBL: (group enriched, 13129645.0 Intensity)
- PRAP1: (group enriched, 1570288.0 Intensity)
- CABLES1: (tissue enhanced, 1366336.7 Intensity)
- ANGPTL8: (group enriched, 11347.5 Intensity)
- DNAH8 (dynein axonemal heavy chain 8): (tissue enriched, 300019.6 Intensity)
- FMO1: (group enriched, 10854118.0 Intensity)
- CRB2: (tissue enriched, 489731.6 Intensity)
- MME: (tissue enriched, 393497683.9 Intensity)
- GLYATL1: (group enriched, 8639546.8 Intensity)
- DAO: (group enriched, 15436263.0 Intensity)
- VPS54: (tissue enriched, 7050.4 Intensity)
- MEIKIN: (group enriched, 4936849.5 Intensity)
- SERPINA5: (group enriched, 54707747.9 Intensity)
- VEGFA: (group enriched, 236760.9 Intensity)
- NAPSA: (group enriched, 18139258.3 Intensity)
- SLCO4C1: (tissue enriched, 162643.6 Intensity)
- ATP6V1G1: (tissue enriched, 132504247.4 Intensity)
- SMARCAD1: (group enriched, 928904.1 Intensity)
- TMEM139: (tissue enriched, 35055.4 Intensity)
- CDHR2: (group enriched, 49479080.1 Intensity)
- PTS: (tissue enhanced, 7345163.9 Intensity)
- COTL1: (group enriched, 465302452.6 Intensity)
- AMACR: (group enriched, 13129607.1 Intensity)
- PNPO: (tissue enhanced, 267394279.4 Intensity)
- UCK1: (tissue enriched, 1727774.2 Intensity)
- GGNBP2: (tissue enriched, 139626.0 Intensity)
- SMN2: (tissue enhanced, 3719015.8 Intensity)
- SCIN: (group enriched, 62256072.5 Intensity)
- GGTLC2: (tissue enriched, 735401.0 Intensity)
- HS3ST4: (tissue enriched, 21230.7 Intensity)
- HAO2: (group enriched, 19315555.9 Intensity)
- SLC3A1: (group enriched, 3879267.3 Intensity)
- ENPP7: (group enriched, 2537338.3 Intensity)
- ARG2: (group enriched, 6734700.2 Intensity)
- MIX23: (group enriched, 25275644.8 Intensity)
- MGARP: (group enriched, 868991.3 Intensity)
- NDUFB7: (group enriched, 29065784.2 Intensity)
- SEPHS2: (group enriched, 20908381.4 Intensity)
- CLPP: (tissue enhanced, 96604811.3 Intensity)
- ACY1: (group enriched, 3940434378.6 Intensity)
- AIF1L: (group enriched, 197446490.5 Intensity)
- DAB2: (tissue enhanced, 136654599.9 Intensity)
- PTH1R: (tissue enriched, 2052895.8 Intensity)
- TENT5B: (group enriched, 203790.4 Intensity)
- PPIL4: (tissue enhanced, 10194136.5 Intensity)
- MRPL46: (tissue enhanced, 13357716.2 Intensity)
- SMN1: (tissue enhanced, 3719015.8 Intensity)
- RNLS: (group enriched, 539257.3 Intensity)
- STX17: (tissue enhanced, 1789697.8 Intensity)
- GRB14: (group enriched, 337749.7 Intensity)
- SLC28A1: (group enriched, 523992.2 Intensity)
- TMA7: (tissue enriched, 269522.1 Intensity)
- MISP3: (group enriched, 1119204.7 Intensity)
- ENPEP: (tissue enhanced, 64806836.5 Intensity)
- DMC1: (tissue enriched, 275141.8 Intensity)
- ADGRF5: (group enriched, 377294.7 Intensity)
- XPNPEP2: (tissue enriched, 53502391.2 Intensity)
- PCP4 (Purkinje cell protein 4): (group enriched, 10502517.0 Intensity)
- NDRG1: (tissue enhanced, 185238732.1 Intensity)
- GGT1: (group enriched, 68827912.5 Intensity)
- OCIAD2: (tissue enhanced, 4196093.8 Intensity)
- GCSH: (group enriched, 10151817.2 Intensity)
- ACY3: (tissue enriched, 377841095.8 Intensity)
- PRR15: (group enriched, 200741.3 Intensity)
- HNF1B: (tissue enriched, 165100.8 Intensity)
- MTRES1: (tissue enhanced, 14558109.5 Intensity)
- HEG1: (group enriched, 520142.2 Intensity)
- LRATD2: (group enriched, 2619890.6 Intensity)
- C12orf75: (group enriched, 2566468.1 Intensity)
- SLFN11: (group enriched, 229922.1 Intensity)
- PPP1R16A: (group enriched, 140851.0 Intensity)
- CDH16: (tissue enriched, 334655128.2 Intensity)
- FREM2: (tissue enriched, 6876474.4 Intensity)
- SLC12A1: (tissue enriched, 1174095.9 Intensity)
- SSBP3 (single stranded DNA binding protein 3): (group enriched, 385634.7 Intensity)
- ASPDH: (group enriched, 87695280.2 Intensity)
- GSTM4: (group enriched, 1023788.5 Intensity)
- NDUFV2: (group enriched, 213123219.8 Intensity)
- LDHD: (tissue enhanced, 56118492.7 Intensity)
- ACAA2: (group enriched, 372703412.3 Intensity)
- GLA: (tissue enhanced, 37904462.7 Intensity)
- MINAR1: (tissue enriched, 150756.9 Intensity)
- CCDC87: (tissue enriched, 10045.6 Intensity)
- TTC38: (group enriched, 186049936.9 Intensity)
- EML5: (group enriched, 18267.3 Intensity)
- SLC2A5: (group enriched, 647462.7 Intensity)
- GGACT: (tissue enriched, 42536729.6 Intensity)
- NGFR: (tissue enhanced, 4872325.4 Intensity)
- GK: (tissue enhanced, 39753318.2 Intensity)
- FOLR1: (group enriched, 8726954.0 Intensity)
- IGKV1-6: (group enriched, 8371433.1 Intensity)
- EIF4EBP2: (group enriched, 5960362.1 Intensity)
- QPRT: (group enriched, 339219350.2 Intensity)
- PDLIM2: (group enriched, 100270468.2 Intensity)
- NIT2: (group enriched, 191777894.7 Intensity)
- PTER (phosphotriesterase related): (tissue enhanced, 130315789.2 Intensity)
- HS6ST2: (group enriched, 153733.3 Intensity)
- SLC51B: (tissue enriched, 900583.1 Intensity)
- CELSR2: (tissue enhanced, 10477659.0 Intensity)
- REN: (tissue enriched, 10591.2 Intensity)
- TINAG: (tissue enriched, 142177500.0 Intensity)
- HTATSF1 (HIV-1 Tat specific factor 1): (tissue enhanced, 9916762.2 Intensity)
- SECTM1: (group enriched, 285836.5 Intensity)
- CRYM: (group enriched, 157694591.2 Intensity)
- TARBP2: (tissue enhanced, 9568084.6 Intensity)
- DDAH1: (group enriched, 1187569492.9 Intensity)
- PDZK1: (tissue enriched, 504705323.1 Intensity)
- AIRIM: (group enriched, 276208.5 Intensity)
- GSTA2: (group enriched, 153627650.2 Intensity)
- CALML4: (group enriched, 4383186.4 Intensity)
- WFDC12: (group enriched, 109353.9 Intensity)
- STRADA: (group enriched, 700275.6 Intensity)
- DCAF6: (group enriched, 7261100.0 Intensity)
- AGMAT: (group enriched, 716037947.0 Intensity)
- DOCK6: (tissue enriched, 15625195.5 Intensity)
- UNC5CL: (tissue enriched, 848581.6 Intensity)
- NLRP9: (tissue enriched, 49434.5 Intensity)
- F9: (group enriched, 102581062.4 Intensity)
- U2SURP: (tissue enhanced, 13172650.9 Intensity)
- SLC5A12: (tissue enriched, 2179009.6 Intensity)
- CSRP2: (group enriched, 13515654.5 Intensity)
- ZNF514: (group enriched, 296469.3 Intensity)
- SDC4: (tissue enhanced, 12674874.0 Intensity)
- ACAD11: (group enriched, 9959297.7 Intensity)
- RENBP: (tissue enhanced, 21393578.2 Intensity)
- DPEP1: (group enriched, 670850514.2 Intensity)
- SUGCT: (group enriched, 10301869.2 Intensity)
- NFS1: (group enriched, 16527249.2 Intensity)
- IGLC3: (tissue enhanced, 2363741.5 Intensity)
- GKN1: (tissue enriched, 90600.8 Intensity)
- COL26A1: (group enriched, 3088833.3 Intensity)
- CA2: (tissue enhanced, 1515176604.3 Intensity)
- CHCHD4: (group enriched, 57499831.4 Intensity)
- ZHX3: (group enriched, 156188.7 Intensity)
- SMIM1: (tissue enhanced, 2505941.9 Intensity)
- CRELD1: (group enriched, 2259427.9 Intensity)
- C16orf86: (group enriched, 11692.8 Intensity)
- AGXT2: (group enriched, 39102240.9 Intensity)
- DNAH17: (group enriched, 796944.7 Intensity)
- MIOX: (tissue enriched, 104908291.0 Intensity)
- KLRG2: (tissue enriched, 153436.4 Intensity)
- NUDT6: (group enriched, 4402972.9 Intensity)
- SLC22A6: (tissue enriched, 962372.0 Intensity)
- GAL3ST1: (tissue enriched, 458210.9 Intensity)
- PRODH2: (group enriched, 2467288.7 Intensity)
- SLC22A8: (tissue enriched, 343630.8 Intensity)
- ADGRG1 (adhesion G protein-coupled receptor G1): (group enriched, 815707.2 Intensity)
- ECH1 (enoyl-CoA hydratase 1): (group enriched, 368638772.0 Intensity)
- HSD17B8: (group enriched, 47695563.8 Intensity)
- ABHD10: (tissue enhanced, 42755763.6 Intensity)
- CRB3: (group enriched, 3949688.7 Intensity)
- SUMF1: (tissue enhanced, 658090.8 Intensity)
- SCLY: (group enriched, 111165697.1 Intensity)
- SLC34A3 (solute carrier family 34 member 3): (tissue enriched, 1943.9 Intensity)
- THSD7A (thrombospondin type 1 domain containing 7A): (group enriched, 2225247.5 Intensity)
- NPHS1: (tissue enriched, 61137.2 Intensity)
- EMCN: (group enriched, 4433.3 Intensity)
- LAD1: (tissue enhanced, 26016543.5 Intensity)
- PHF14 (PHD finger protein 14): (group enriched, 1944495.1 Intensity)
- PTMS: (group enriched, 75751498.9 Intensity)
- MSRB1: (tissue enhanced, 1539545.3 Intensity)
- ARSB: (tissue enhanced, 41611583.8 Intensity)
- VRTN: (tissue enriched, 4219638.5 Intensity)
- CYB5A: (group enriched, 703484958.1 Intensity)
- PAX8: (tissue enriched, 920931.2 Intensity)
- FMO4: (group enriched, 773601.4 Intensity)
- CMC1: (group enriched, 1106148.6 Intensity)
- N4BP3: (group enriched, 325806.7 Intensity)
- OSBPL10: (group enriched, 11533218.7 Intensity)
- JAK1: (tissue enriched, 34106338.7 Intensity)
- NXT1: (group enriched, 416218.4 Intensity)
- MISP: (group enriched, 1795682.3 Intensity)
- MGAT3 (beta-1,4-mannosyl-glycoprotein 4-beta-N-acetylglucosaminyltransferase): (group enriched, 598045.5 Intensity)
- CA12: (tissue enriched, 44388338.3 Intensity)
- LRRC74B: (group enriched, 81376.7 Intensity)
- ABCF3: (tissue enhanced, 25515961.6 Intensity)
- FHIT: (group enriched, 53599413.2 Intensity)
- SPAG7: (group enriched, 4247536.4 Intensity)
- TMEM72: (tissue enriched, 2257276.0 Intensity)
- SUOX: (group enriched, 197455144.5 Intensity)
- ADGRF1: (tissue enriched, 86723595.6 Intensity)
- LGALS2: (group enriched, 60840613.6 Intensity)
- GLYAT: (group enriched, 55100980.7 Intensity)
- RBP5: (group enriched, 16383791.1 Intensity)
- ANKS4B (ankyrin repeat and sterile alpha motif domain containing 4B): (tissue enriched, 5169072.1 Intensity)
- SPHK2: (tissue enhanced, 1862289.8 Intensity)
- IFNGR1: (tissue enhanced, 1555527.1 Intensity)
- C15orf40: (tissue enhanced, 1678371.4 Intensity)
- MUC13: (tissue enriched, 34736413.9 Intensity)
- TMEM115: (tissue enhanced, 1502346.5 Intensity)
- MPPED2: (group enriched, 593827.3 Intensity)
- LMTK2 (lemur tail kinase 2): (tissue enhanced, 6079341.7 Intensity)
- IGLV9-49: (group enriched, 3595654.8 Intensity)
- CDH9: (group enriched, 1593921.0 Intensity)
- GM2A: (tissue enriched, 440543691.5 Intensity)
- CDHR5: (group enriched, 20583493.5 Intensity)
- MRPL49: (group enriched, 30562502.7 Intensity)
- BCL7C: (group enriched, 7541669.4 Intensity)
- PLS1: (tissue enhanced, 50509418.9 Intensity)
- RBP4: (tissue enriched, 513893135.5 Intensity)
- ODF2: (group enriched, 10103626.5 Intensity)
- MRPS6: (tissue enhanced, 62643602.2 Intensity)
- ARHGAP29: (tissue enriched, 3112343.2 Intensity)
- CACNA1G: (tissue enriched, 1160617.7 Intensity)
- ABCC3: (tissue enhanced, 3615141.0 Intensity)
- GPX3 (glutathione peroxidase 3): (tissue enhanced, 1078814683.9 Intensity)
- THAP4: (tissue enhanced, 12163730.2 Intensity)
- SLC35A4 (solute carrier family 35 member A4): (tissue enhanced, 9629884.9 Intensity)
- MRPL42: (tissue enriched, 8906402.5 Intensity)
- ALDH4A1: (group enriched, 437575308.2 Intensity)
- CPVL: (tissue enhanced, 86595165.5 Intensity)
- NHERF4 (NHERF family PDZ scaffold protein 4): (group enriched, 61772.5 Intensity)
- EAF2: (tissue enriched, 3677819.8 Intensity)
- KLC3: (group enriched, 1571742.9 Intensity)
- FBP2: (group enriched, 52054936.8 Intensity)
- UQCRB (ubiquinol-cytochrome c reductase binding protein): (group enriched, 233061294.5 Intensity)
- SMIM24: (tissue enriched, 69281864.0 Intensity)
- C4orf17: (tissue enhanced, 16634595.7 Intensity)
- BDH2: (tissue enhanced, 127331664.3 Intensity)
- SDC1: (group enriched, 36997753.4 Intensity)
- TREH (trehalase): (group enriched, 16171435.4 Intensity)
- COA7 (cytochrome c oxidase assembly factor 7): (tissue enhanced, 4027987.7 Intensity)
- CFD: (group enriched, 46611827.4 Intensity)
- KCP: (tissue enriched, 2143475.6 Intensity)
- SLC36A2: (tissue enriched, 145706.4 Intensity)
- BBOX1: (group enriched, 66410901.4 Intensity)
- GGT6: (group enriched, 26634.5 Intensity)
- GLOD5: (group enriched, 5405524.7 Intensity)
- C19orf53: (group enriched, 1274522.1 Intensity)
- PPP4R3B: (group enriched, 1933526.2 Intensity)
- RBKS: (group enriched, 29486730.2 Intensity)
- SPP1 (secreted phosphoprotein 1): (group enriched, 6664696.5 Intensity)
- TGFB3: (group enriched, 224101.5 Intensity)
- CRYAA: (tissue enriched, 64067275.9 Intensity)
- APOF: (tissue enhanced, 3123573.6 Intensity)
- FLRT3: (group enriched, 6598762.7 Intensity)
- TMEM119: (tissue enhanced, 4458417.8 Intensity)
- NEU1: (tissue enhanced, 9162479.1 Intensity)
- NDUFAF3: (group enriched, 26404479.6 Intensity)
- PEBP4: (group enriched, 11890558.8 Intensity)
- POLR3H: (group enriched, 128898.6 Intensity)
- RNASE6: (tissue enhanced, 15074725.3 Intensity)
- ECHDC3 (enoyl-CoA hydratase domain containing 3): (group enriched, 203126687.3 Intensity)
- ATP6V1G3: (tissue enriched, 242287.7 Intensity)
- ERICH4: (tissue enriched, 242456.3 Intensity)
- HDHD3: (tissue enhanced, 85983811.4 Intensity)
- FBP1: (group enriched, 670476260.2 Intensity)
- CUBN: (tissue enriched, 224385995.0 Intensity)
- VPS33B: (tissue enhanced, 29146408.0 Intensity)
- ZFYVE19: (tissue enhanced, 456758.2 Intensity)
- DDC: (group enriched, 25826158.2 Intensity)
- ALDOB: (group enriched, 2612910562.4 Intensity)
- RNF17: (group enriched, 7041042.1 Intensity)
- FER1L5: (group enriched, 1105708.2 Intensity)
- ENPP3: (group enriched, 10443575.8 Intensity)
- NHERF1: (tissue enriched, 1553931402.4 Intensity)
- COLEC11: (group enriched, 1241049.2 Intensity)
- RBM7: (group enriched, 14011787.8 Intensity)
- WDR72: (tissue enriched, 15180.6 Intensity)
- GIT2: (tissue enhanced, 28754159.8 Intensity)
- C1D: (tissue enriched, 9936233.9 Intensity)
- HSD11B2: (group enriched, 1040481.1 Intensity)
- PBLD: (group enriched, 395464947.2 Intensity)
- SULT1C2: (tissue enriched, 10528022.1 Intensity)
- ZFAND6: (group enriched, 2535380.6 Intensity)
- ZNF684: (tissue enriched, 1187087.0 Intensity)
- GDPGP1: (group enriched, 1816107.1 Intensity)
- PRICKLE3: (group enriched, 2007190.8 Intensity)
- AFF2: (tissue enhanced, 165041.9 Intensity)
- HEXIM2: (group enriched, 122669.3 Intensity)
- TMIGD1: (tissue enriched, 438606.4 Intensity)
- SLC6A19: (group enriched, 559364.2 Intensity)
- SCAND1: (group enriched, 732223.1 Intensity)
- BCL7A (BAF chromatin remodeling complex subunit BCL7A): (group enriched, 128626.3 Intensity)
- MED12L: (tissue enriched, 16019490.0 Intensity)
- MRPS23: (group enriched, 11734567.5 Intensity)
- MTCP1: (group enriched, 11092.8 Intensity)
- GLI3: (tissue enriched, 2950.0 Intensity)
- ADIRF: (tissue enhanced, 222849383.0 Intensity)
- CILK1: (tissue enriched, 9750.3 Intensity)
- TPRN: (group enriched, 6229811.1 Intensity)
- SLC6A13: (tissue enriched, 78850.5 Intensity)
- FAHD1: (tissue enhanced, 64605406.6 Intensity)
- TAOK1: (group enriched, 12423103.0 Intensity)
- ACMSD: (group enriched, 3327252.7 Intensity)
- LRP2 (LDL receptor related protein 2): (group enriched, 20782508.1 Intensity)
- ACE2: (group enriched, 9342506.8 Intensity)
- USP11 (ubiquitin specific peptidase 11): (group enriched, 7635292.9 Intensity)
- SMARCD1: (tissue enriched, 5962063.0 Intensity)
- CLEC11A: (group enriched, 13692268.3 Intensity)
- GRN (granulin precursor): (tissue enhanced, 9053046.0 Intensity)
- ATP6V1B1: (group enriched, 3857335.6 Intensity)
- UQCC6: (group enriched, 1446252.2 Intensity)
- EVA1B: (group enriched, 118510.1 Intensity)
- PELP1: (tissue enhanced, 4987258.2 Intensity)
- ODR4: (group enriched, 7991944.5 Intensity)
- CYSTM1: (tissue enhanced, 7714187.8 Intensity)
- BCL7B: (group enriched, 18796.7 Intensity)
- ARHGEF5: (group enriched, 2434216.7 Intensity)
- CLTRN: (tissue enriched, 18328635.9 Intensity)
- CHODL: (tissue enriched, 144067.4 Intensity)
- WRN: (tissue enhanced, 1020690.7 Intensity)
- CHRAC1: (tissue enhanced, 1628866.6 Intensity)
- ASPG (asparaginase): (group enriched, 2462422.2 Intensity)
- SLC12A3: (tissue enriched, 6101.1 Intensity)
- LARP6: (group enriched, 3914497.1 Intensity)
- HTRA4: (group enriched, 2722279.1 Intensity)
- DHX38: (group enriched, 18823724.9 Intensity)
- SLC13A3: (tissue enriched, 46232.4 Intensity)
- FXYD2: (tissue enriched, 33704852.1 Intensity)
- BCAR1: (tissue enhanced, 1591443.5 Intensity)
- NABP2: (group enriched, 6481.9 Intensity)
- NHLRC3: (tissue enhanced, 37239475.3 Intensity)
- SLC4A4: (group enriched, 72947299.5 Intensity)
- NTN4: (group enriched, 943518.7 Intensity)
- INIP: (tissue enhanced, 4351525.6 Intensity)
- LDAH: (tissue enhanced, 1603077.5 Intensity)
- FAM13A: (group enriched, 6026.7 Intensity)
- PEPD: (group enriched, 320851071.8 Intensity)
- CDC42BPB: (group enriched, 64812354.4 Intensity)
- KIAA1755: (group enriched, 1024039.5 Intensity)
- ANAPC16: (tissue enhanced, 1339107.2 Intensity)
- CCL14: (tissue enhanced, 11424204.7 Intensity)
- MYO7A: (group enriched, 792111.5 Intensity)
- VNN1: (group enriched, 41201314.1 Intensity)
- MGAM: (group enriched, 51635201.8 Intensity)
- ESPN: (group enriched, 6870485.2 Intensity)
- C11orf58: (group enriched, 30747127.3 Intensity)
- CTSH: (tissue enhanced, 123988360.5 Intensity)
- MAP7: (tissue enhanced, 19254001.3 Intensity)
- KHK: (group enriched, 288106926.6 Intensity)
- MMP24OS: (group enriched, 8475377.1 Intensity)
- IVNS1ABP: (tissue enhanced, 699482.0 Intensity)
- MRPL53: (tissue enhanced, 6658817.5 Intensity)
- FGF1: (group enriched, 10178467.2 Intensity)
- THY1 (Thy-1 cell surface antigen): (group enriched, 263774899.7 Intensity)
- TBC1D25: (group enriched, 215422.7 Intensity)
- AMN: (tissue enriched, 150800092.1 Intensity)
- SFXN2: (tissue enhanced, 7922732.1 Intensity)
- TOM1L1: (tissue enriched, 24987178.7 Intensity)
- RBM43: (tissue enriched, 365053.0 Intensity)
- CHP2: (group enriched, 3361698.8 Intensity)
- AOC1: (group enriched, 7042717.9 Intensity)
- MTFR1: (group enriched, 291084.5 Intensity)
- DMAC2: (tissue enhanced, 1212714.9 Intensity)
- PRPF31: (tissue enhanced, 14271956.8 Intensity)
- PDE8A: (group enriched, 1166399.7 Intensity)
- PCSK9: (group enriched, 5642.2 Intensity)
- COBL: (group enriched, 1078521.4 Intensity)
- TICRR: (tissue enriched, 896899.7 Intensity)
- HAAO (3-hydroxyanthranilate 3,4-dioxygenase): (group enriched, 126500449.4 Intensity)
- CDH6: (tissue enhanced, 12354431.3 Intensity)
- TIGD6: (group enriched, 44333941.7 Intensity)
- ANPEP: (tissue enhanced, 466565188.7 Intensity)
- WASHC3: (tissue enhanced, 5283086.2 Intensity)
- NDUFA2 (NADH:ubiquinone oxidoreductase subunit A2): (group enriched, 199015700.1 Intensity)
- GALM: (tissue enhanced, 184631725.0 Intensity)
- GSTA1: (group enriched, 1005889323.0 Intensity)
- ZNF768 (zinc finger protein 768): (tissue enhanced, 1039301.5 Intensity)
- ARSF: (group enriched, 2451992.2 Intensity)
- GOSR2: (group enriched, 20188577.4 Intensity)
- FUOM: (group enriched, 4656948.2 Intensity)
- CSF1 (colony stimulating factor 1): (group enriched, 163342.1 Intensity)
- PCDH10: (group enriched, 7903084.6 Intensity)
- CPQ: (group enriched, 154342575.7 Intensity)
- HYAL1: (group enriched, 694639.1 Intensity)
- ACOT13: (tissue enhanced, 71150215.4 Intensity)
- PLOD2: (tissue enhanced, 2718916.5 Intensity)
- SCPEP1: (tissue enhanced, 64893433.8 Intensity)
- CHCHD5: (group enriched, 340314.5 Intensity)
- BLTP3B: (tissue enhanced, 4672574.2 Intensity)
- MCRIP2: (tissue enriched, 162573.9 Intensity)
- TBC1D3E: (tissue enriched, 259049.9 Intensity)
- RETREG2 (reticulophagy regulator family member 2): (tissue enhanced, 3272463.9 Intensity)
- SLC47A1: (group enriched, 597380.9 Intensity)
- PSPH: (tissue enhanced, 15511582.4 Intensity)
- ABCC1 (ATP binding cassette subfamily C member 1 (ABCC1 blood group)): (group enriched, 9108315.3 Intensity)
- CYS1: (group enriched, 1656155.8 Intensity)
- GPRIN3: (tissue enhanced, 121461858.5 Intensity)
- SUSD2: (group enriched, 44030254.5 Intensity)
- NUCKS1 (nuclear casein kinase and cyclin dependent kinase substrate 1): (tissue enhanced, 215346428.9 Intensity)
- GFER: (group enriched, 752605.7 Intensity)
- BPHL (biphenyl hydrolase like): (group enriched, 22572653.0 Intensity)
- IDNK: (tissue enhanced, 1495289.5 Intensity)
- ASRGL1: (group enriched, 126880231.2 Intensity)
- SLC22A2: (tissue enriched, 501574.6 Intensity)
- FREM1: (tissue enriched, 4431997.0 Intensity)
- MRPL27: (group enriched, 3177639.0 Intensity)
- PTPRD (protein tyrosine phosphatase receptor type D): (group enriched, 28446199.0 Intensity)
- ZNF438: (tissue enriched, 20166.9 Intensity)
- MRPL50: (tissue enhanced, 11256409.0 Intensity)
- RIDA: (group enriched, 769224944.1 Intensity)
- PCK1: (group enriched, 356151205.6 Intensity)
- HSPE1: (tissue enhanced, 3425169573.2 Intensity)
- SLC5A2 (solute carrier family 5 member 2): (tissue enriched, 121817.2 Intensity)
- NQO2: (tissue enriched, 281150676.4 Intensity)
- CTBS: (tissue enhanced, 80046933.2 Intensity)
- LSM14A (LSM14A mRNA processing body assembly factor): (group enriched, 13023882.7 Intensity)
- H2BC21: (group enriched, 45558768.9 Intensity)
- ABLIM2: (group enriched, 3516949.6 Intensity)
- GUCA2A: (group enriched, 477126.4 Intensity)
- EMID1: (group enriched, 544388.1 Intensity)
- COL19A1: (tissue enriched, 40071.2 Intensity)
- ECHS1: (group enriched, 659132777.0 Intensity)
- SURF4: (tissue enhanced, 13998457.1 Intensity)
- BCL2L13: (tissue enhanced, 43327249.9 Intensity)
- LRRC19 (leucine rich repeat containing 19): (group enriched, 9354.4 Intensity)
- ASPA: (tissue enhanced, 41162435.4 Intensity)
- ACSM2A: (group enriched, 4589565.9 Intensity)
- HOGA1: (group enriched, 32885313.2 Intensity)
- NHS: (group enriched, 42998.9 Intensity)
- CTSL: (tissue enriched, 61858970.7 Intensity)
- PDZD11: (tissue enhanced, 12143858.3 Intensity)
- ACADL: (tissue enhanced, 80692103.2 Intensity)
- PVALB: (group enriched, 70634533.3 Intensity)
- ATP6V1E1: (group enriched, 120839789.0 Intensity)
- TPMT: (tissue enhanced, 38901591.8 Intensity)
- DNPH1: (tissue enhanced, 208492073.1 Intensity)
- EGF: (tissue enriched, 38908.0 Intensity)
- PAFAH2: (group enriched, 1011044.2 Intensity)
- FAM151A: (tissue enhanced, 5031987.5 Intensity)
- KIAA1958: (tissue enriched, 14287.1 Intensity)
- PIWIL4: (tissue enriched, 3184924.1 Intensity)
- ATP6V1F: (group enriched, 72260242.7 Intensity)
- CTSC (cathepsin C): (tissue enhanced, 167916625.0 Intensity)
- CPED1: (tissue enriched, 410117.5 Intensity)
- DCDC2: (tissue enriched, 1732173.9 Intensity)
- IGFBP4: (tissue enhanced, 1585858.3 Intensity)
